# methionine metabolic process (GO:0006555)

Organism: Caenorhabditis elegans
Source: WormEnrichr library GO Biological Process GeneRIF
Set type: genes linked to the term through PubMed papers that mention both

Genes (14):
sams-1, nhr-25, mdt-15, prmt-5, blmp-1, sbp-1, pmt-1, met-2, prmt-7, grl-21, lin-40, set-25, ptr-24, daf-7
